Organism: Homo sapiens
Source: Enrichr library Elsevier Pathway Collection
Set type: genes taking part in a curated pathway
Resource: http://www.transgene.ru/disease-pathways/

Genes (19):
AMFR, DERL1, DERL2, DERL3, DNAJC10, EDEM1, ERLEC1, HERPUD1, HSPA5, NGLY1, RAD23A, RNF5, RPN1, SEL1L, SELENOS, SYVN1, UBQLN1, UBQLN2, VCP

Set: ER Associated Protein Degradation in Vesicular Transport
